PMC5884424-NIHMS74384-supplement-Supplementary Table 10.Xlsx-Deg GMP Vs LMPP up-Unnamed 0
Homo sapiens, Enrichr library Rummagene signatures

Study: PMC5884424
Set type: gene sets mined from supplementary tables of open-access papers
Resource: https://rummagene.com/

Labelled up (89):
- ACADM (acyl-CoA dehydrogenase medium chain)
- ALDH4A1 (aldehyde dehydrogenase 4 family member A1)
- ANKRD28 (ankyrin repeat domain 28)
- AP2B1 (adaptor related protein complex 2 subunit beta 1)
- APLP2 (amyloid beta precursor like protein 2)
- APPL1 (adaptor protein, phosphotyrosine interacting with PH domain and leucine zipper 1)
- ARV1 (ARV1 fatty acid homeostasis modulator)
- BRIP1 (BRCA1 interacting DNA helicase 1)
- C1GALT1C1 (C1GALT1 specific chaperone 1)
- CA2 (carbonic anhydrase 2)
- CALCOCO2 (calcium binding and coiled-coil domain 2)
- CCNB2 (cyclin B2)
- CD38 (CD38 molecule)
- CDC45 (cell division cycle 45)
- CDC6 (cell division cycle 6)
- CLSPN (claspin)
- CMPK2 (cytidine/uridine monophosphate kinase 2)
- CPVL (carboxypeptidase vitellogenic like)
- CRACD (capping protein inhibiting regulator of actin dynamics)
- CTSG (cathepsin G)
- CXXC1 (CXXC finger protein 1)
- DARS1 (aspartyl-tRNA synthetase 1)
- DEPDC7 (DEP domain containing 7)
- DHX9 (DExH-box helicase 9)
- EIF2A (eukaryotic translation initiation factor 2A)
- ELANE (elastase, neutrophil expressed)
- EREG (epiregulin)
- ETV5 (ETS variant transcription factor 5)
- F13A1 (coagulation factor XIII A chain)
- FANCI (FA complementation group I)
- FASTKD2 (FASTK mitochondrial RNA regulator 2)
- G6PC3 (glucose-6-phosphatase catalytic subunit 3)
- GHITM (growth hormone inducible transmembrane protein)
- GLYCTK (glycerate kinase)
- GOT1 (glutamic-oxaloacetic transaminase 1)
- GPI (glucose-6-phosphate isomerase)
- GPR137B (G protein-coupled receptor 137B)
- GPR183 (G protein-coupled receptor 183)
- GSTZ1 (glutathione S-transferase zeta 1)
- HSPD1 (heat shock protein family D (Hsp60) member 1)
- HYAL3 (hyaluronidase 3)
- INHBA (inhibin subunit beta A)
- IPO5 (importin 5)
- KCNN4 (potassium calcium-activated channel subfamily N member 4)
- KIT (KIT proto-oncogene, receptor tyrosine kinase)
- LDHA (lactate dehydrogenase A)
- LNPEP (leucyl and cystinyl aminopeptidase)
- LRPPRC (leucine rich pentatricopeptide repeat containing)
- LYSMD1 (LysM domain containing 1)
- MACIR (macrophage immunometabolism regulator)
- MCM10 (minichromosome maintenance 10 replication initiation factor)
- MCM4 (minichromosome maintenance complex component 4)
- MECR (mitochondrial trans-2-enoyl-CoA reductase)
- MGST1 (microsomal glutathione S-transferase 1)
- MPO (myeloperoxidase)
- MRPS22 (mitochondrial ribosomal protein S22)
- MS4A2 (membrane spanning 4-domains A2)
- MS4A3 (membrane spanning 4-domains A3)
- MUC1 (mucin 1, cell surface associated)
- NARS2 (asparaginyl-tRNA synthetase 2, mitochondrial)
- NASP (nuclear autoantigenic sperm protein)
- NCAPG2 (non-SMC condensin II complex subunit G2)
- NIBAN1 (niban apoptosis regulator 1)
- NOLC1 (nucleolar and coiled-body phosphoprotein 1)
- NUCB2 (nucleobindin 2)
- PCLAF (PCNA clamp associated factor)
- PLS3 (plastin 3)
- PRTN3 (proteinase 3)
- RMI2 (RecQ mediated genome instability 2)
- RNASE2 (ribonuclease A family member 2)
- RNASE3 (ribonuclease A family member 3)
- SERPINB1 (serpin family B member 1)
- SHCBP1 (SHC binding and spindle associated 1)
- SINHCAF (SIN3-HDAC complex associated factor)
- SLCO4A1 (solute carrier organic anion transporter family member 4A1)
- STRADB (STE20 related adaptor beta)
- TBL3 (transducin beta like 3)
- TC2N (tandem C2 domains, nuclear)
- TCF12 (transcription factor 12)
- TMEM94 (transmembrane protein 94)
- TMPO (thymopoietin)
- TPSAB1 (tryptase alpha/beta 1)
- TPSB2 (tryptase beta 2)
- TRMO (tRNA methyltransferase O)
- UMPS (uridine monophosphate synthetase)
- USP13 (ubiquitin specific peptidase 13)
- VDAC1 (voltage dependent anion channel 1)
- VMP1 (vacuole membrane protein 1)
- VPREB1 (V-set pre-B cell surrogate light chain 1)
